Organism: Homo sapiens
Source: Harmonizome dataset DISEASES Text-mining Gene-Disease Association Evidence Scores
Set type: disease
Association: gene-disease associations from automated text-mining of biomedical literature
Measurement: association by text-mining

Genes (178):
CLN3, TPP1, PPT1, CLN6, CLN5, CLN8, MFSD8, DNAJC5, CTSD, CAPN8, C1QBP, SKAP2, HOOK1, CAPN5, M6PR, DOLPP1, ATP5MC3, ATP5MC1, SLC66A1, ATP13A2, DOCK11, ATP5MC2, SULT1A4, PPT2, AGA,
ZDHHC12, HEXA, SNX4, ATP5PO, PRDM8, ARSG, CTSF, ZDHHC15, C19orf12, PCYOX1, BTNL9, LAMP1, ATP6V0D2, GRN, ZDHHC13, NDUFB11, CTSH, FA2H, ACP2, CERS5, ZDHHC9, LAP3, NMB, SLC39A7, SULT1A1,
CLCN6, ARHGAP21, ZDHHC8, PLA2G6, MPEG1, CERS6, ATP11A, GAD2, ZDHHC17, CLCN3, SULT1A3, CERS1, CYTH1, PISD, MYCL, CERS4, KIF11, FUT3, SLC1A3, NBR1, DUSP2, NAGLU, LAMP2, GAP43, TFEB,
PSAP, FAM3B, CERS2, STX6, PRKCB, GGA3, NAGPA, RHO, CTSS, EPM2A, GALNS, DNAH8, COX4I1, DHRS2, TMEM106B, SOD2, MCOLN1, CAMK2A, PITPNM1, SPIB, HP, HPR, ATP6V0A1, CSTB, SLC29A3,
GRIA4, ANK3, IGF2R, CASP3, NPS, COA8, OSTM1, IDS, PRCD, PEMT, ERG28, GAMT, SLC29A2, KCNA2, SERPINB8, VPS35, SUMF2, GAD1, MOGS, RNH1, SPN, GLB1, RD3, SCP2, PRPH2,
POLG, PANK1, ACO1, COL9A2, ARSH, MFRP, BTG2, RNF31, SLC22A12, TUB, ARF1, POU4F1, DPAGT1, GOLPH3, CTSB, SGSH, CLCN7, PVALB, CA4, DPYSL2, RPS6KA1, CTSL, ACLY, PDE6B, SAR1A,
NR2E3, CUL3, RAP2B, VDAC1, RAB1B, ARF3, SYP, MAP4, RAPGEF1, CACNA1B, AGPS, KCNJ12, SBDS, SLC26A3, PANK2, UQCRC2, NR4A1, NSF, HES5, UBC, HGS, RPS27A, RCVRN, PTTG1, FDPS,
UBB, POU2F3, CCN1

Gene list: neuronal ceroid lipofuscinosis
Neuronal ceroid lipofuscinoses (NCLs) are a group of inherited progressive degenerative brain diseases characterized clinically by a decline of mental and other capacities, epilepsy, and vision loss through retinal degeneration, and histopathologically by intracellular accumulation of an autofluorescent material, ceroid lipofuscin, in the neuronal cells in the brain and in the retina. (Orphanet Rare Disease Ontology, Orphanet_216)
